dihydrolipoyllysine-residue acetyltransferase activity
Candidozyma auris, Gene Ontology annotations

Catalysis of the reaction: N(6)-[(R)-dihydrolipoyl]-L-lysyl-[protein] + acetyl-CoA = N(6)-[(R)-S(8)-acetyldihydrolipoyl]-L-lysyl-[protein] + CoA.

Identifier: GO:0004742
Synonyms: dihydrolipoamide S-acetyltransferase activity
Parent terms: is a S-acetyltransferase activity; is a catalytic activity, acting on a protein
Aspect: molecular function
Evidence codes: IEA electronic annotation

Genes annotated directly (1):
- CJI97_004715: enables, IEA
